Organism: Rattus norvegicus
Source: Gene Ontology annotations
Aspect: molecular function
Evidence codes: IBA biological aspect of ancestor; IEA electronic annotation; ISO sequence orthology; ISS sequence or structural similarity

Genes annotated directly (1):
- Gmds: enables, IEA; ISS; IBA; ISO

GO term: GDP-mannose 4,6-dehydratase activity
Catalysis of the reaction: GDP-alpha-D-mannose = GDP-4-dehydro-6-deoxy-alpha-D-mannose + H2O.
Identifier: GO:0008446
Parent terms: is a hydro-lyase activity
